Organism: Macaca mulatta
Source: Gene Ontology annotations
Aspect: biological process
Evidence codes: IEA electronic annotation

Genes annotated directly (1):
- EP300 (E1A binding protein p300): involved in, IEA

GO term: swimming
Self-propelled movement of an organism from one location to another through water, often by means of active fin movement.
Identifier: GO:0036268
Parent terms: is a locomotion
